PMC5465008 F2
Homo sapiens, Enrichr library PFOCR Pathways 2023

Study: PMC5465008
Set type: genes read from a pathway figure of a published paper
Resource: https://pfocr.wikipathways.org/

Genes (10):
- CD24 (CD24 molecule)
- EPCAM (epithelial cell adhesion molecule)
- HDAC11 (histone deacetylase 11)
- HDAC3 (histone deacetylase 3)
- HDAC4 (histone deacetylase 4)
- HDAC6 (histone deacetylase 6)
- HDAC7 (histone deacetylase 7)
- HDAC9 (histone deacetylase 9)
- LEP (leptin)
- LEPR (leptin receptor)
